# MRPS25

Organism: Homo sapiens
Source: miEAA, NPInter precursor

microRNAs (4):
- hsa-mir-216b
- hsa-mir-206
- hsa-mir-122
- hsa-mir-24-1
